Kinase: TRPM7 (transient receptor potential cation channel subfamily M member 7)
Organism: Homo sapiens
Source: KEA3, PhosphoSitePlus 2021 library
Content: substrates from PhosphoSitePlus

Substrates (6):
ANXA1, EEF2K, MYH9, PLCG2, TMOD1, TRPM7
